Relations of Homo sapiens FLYWCH1 in MSigDB transcription factor motif sets, through Pathway Commons

FLYWCH1 has its expression controlled by GTF2A1; GTF2A2; TFAP4.